GO term: acyltransferase activity
Species: Sus scrofa
Database: Gene Ontology annotations
Description: Catalysis of the transfer of an acyl group from one compound (donor) to another (acceptor).
Identifier: GO:0016746
Synonyms: transferase activity, transferring acyl groups
Parent terms: is a transferase activity
Child terms with annotated genes: acyltransferase activity, transferring groups other than amino-acyl groups (211); aminoacyltransferase activity (436); acyltransferase activity, acyl groups converted into alkyl on transfer (6); amino acid acyltransferase activity (12)
Aspect: molecular function
Further genes annotated only to more specific terms: 589
Evidence codes: IBA biological aspect of ancestor; IEA electronic annotation

Genes annotated directly (3):
- MBOAT2 (membrane bound O-acyltransferase domain containing 2): enables, IBA
- LPGAT1 (lysophosphatidylglycerol acyltransferase 1): enables, IEA; IBA
- MBOAT1 (membrane bound O-acyltransferase domain containing 1): enables, IBA

Genes annotated directly: enables, IEA (64):
- A0A5G2R2A0
- ACAA1 (acetyl-CoA acyltransferase 1)
- ACAA2 (acetyl-CoA acyltransferase 2)
- ACAT1 (acetyl-CoA acetyltransferase 1)
- ACAT2 (acetyl-CoA acetyltransferase 2)
- AGPAT1 (1-acylglycerol-3-phosphate O-acyltransferase 1)
- AGPAT2 (1-acylglycerol-3-phosphate O-acyltransferase 2)
- AGPAT3 (1-acylglycerol-3-phosphate O-acyltransferase 3)
- AGPAT4 (1-acylglycerol-3-phosphate O-acyltransferase 4)
- AGPAT5 (1-acylglycerol-3-phosphate O-acyltransferase 5)
- CHAT (choline O-acetyltransferase)
- CPT1A (carnitine palmitoyltransferase 1A)
- CPT1B (carnitine palmitoyltransferase 1B)
- CPT1C (carnitine palmitoyltransferase 1C)
- CPT2 (carnitine palmitoyltransferase 2)
- CRAT (carnitine O-acetyltransferase)
- CROT (carnitine O-octanoyltransferase)
- DBT (dihydrolipoamide branched chain transacylase E2)
- DLAT (dihydrolipoamide S-acetyltransferase)
- DLST (dihydrolipoamide S-succinyltransferase)
- EP300 (E1A binding protein p300)
- FASN (fatty acid synthase)
- GNPAT (glyceronephosphate O-acyltransferase)
- GPAM (glycerol-3-phosphate acyltransferase, mitochondrial)
- GPAT3 (glycerol-3-phosphate acyltransferase 3)
- GPAT4 (glycerol-3-phosphate acyltransferase 4)
- HADHB (hydroxyacyl-CoA dehydrogenase trifunctional multienzyme complex subunit beta)
- HMGCS1 (3-hydroxy-3-methylglutaryl-CoA synthase 1)
- HMGCS2 (3-hydroxy-3-methylglutaryl-CoA synthase 2)
- LCLAT1 (lysocardiolipin acyltransferase 1)
- LOC100524431 (glycerol-3-phosphate acyltransferase 2, mitochondrial)
- LOC102164641 (zDHHC palmitoyltransferase 4)
- LOC110260333 (hydroxymethylglutaryl-CoA synthase, mitochondrial-like)
- LPCAT1 (lysophosphatidylcholine acyltransferase 1)
- LPCAT2 (lysophosphatidylcholine acyltransferase 2)
- LPCAT4 (lysophosphatidylcholine acyltransferase 4)
- OXSM (3-oxoacyl-ACP synthase, mitochondrial)
- PDHX (pyruvate dehydrogenase complex component X)
- PIGW (phosphatidylinositol glycan anchor biosynthesis class W)
- PLD4 (phospholipase D family member 4)
- TAFAZZIN (tafazzin, phospholipid-lysophospholipid transacylase)
- TMEM68 (transmembrane protein 68)
- ZDHHC1 (zinc finger DHHC-type containing 1)
- ZDHHC11 (zinc finger DHHC-type containing 11)
- ZDHHC13 (zinc finger DHHC-type palmitoyltransferase 13)
- ZDHHC14 (zinc finger DHHC-type palmitoyltransferase 14)
- ZDHHC15 (zinc finger DHHC-type palmitoyltransferase 15)
- ZDHHC16 (zinc finger DHHC-type palmitoyltransferase 16)
- ZDHHC17 (zinc finger DHHC-type palmitoyltransferase 17)
- ZDHHC18 (zinc finger DHHC-type palmitoyltransferase 18)
- ZDHHC19 (zinc finger DHHC-type palmitoyltransferase 19)
- ZDHHC2 (zinc finger DHHC-type palmitoyltransferase 2)
- ZDHHC20 (zinc finger DHHC-type palmitoyltransferase 20)
- ZDHHC21 (zinc finger DHHC-type palmitoyltransferase 21)
- ZDHHC22 (zinc finger DHHC-type palmitoyltransferase 22)
- ZDHHC23 (zinc finger DHHC-type palmitoyltransferase 23)
- ZDHHC24 (zinc finger DHHC-type containing 24)
- ZDHHC3 (zinc finger DHHC-type palmitoyltransferase 3)
- ZDHHC5 (zinc finger DHHC-type palmitoyltransferase 5)
- ZDHHC6 (zinc finger DHHC-type palmitoyltransferase 6)
- ZDHHC7 (zinc finger DHHC-type palmitoyltransferase 7)
- ZDHHC8 (zinc finger DHHC-type palmitoyltransferase 8)
- ZDHHC9 (zinc finger DHHC-type palmitoyltransferase 9)
- ZER1 (zyg-11 related cell cycle regulator)
